Organism: Danio rerio
Source: Gene Ontology annotations
Aspect: molecular function
Evidence codes: IBA biological aspect of ancestor; IDA direct assay

Genes annotated directly (1):
- hsd11b2: enables, IDA PMID:33387577; IBA

GO term: 11-beta-hydroxysteroid dehydrogenase (NAD+) activity
Catalysis of the reaction: an 11-beta-hydroxysteroid + NAD+ = an 11-oxosteroid + NADH + H+.
Identifier: GO:0070523
Parent terms: is a steroid dehydrogenase activity, acting on the CH-OH group of donors, NAD or NADP as acceptor
